CORUM
Organism: Homo sapiens
Source: Enrichr
Each entry lists subunits of a protein complex or assembly.

## ITGA4-ITGB1-THBS2 complex (human)
Genes: ITGB1, ITGA4, THBS2

## ITGA4-ITGB1-VCAM1 complex (human)
Genes: ITGB1, ITGA4, VCAM1

## ITGA4-PXN-GIT1 complex (human)
Genes: PXN, ITGA4, GIT1

## ITGA5-ITGB1-ADAM15 complex (human)
Genes: ITGB1, ITGA5, ADAM15

## ITGA5-ITGB1-CAL4A3 complex (human)
Genes: COL18A1, ITGB1, ITGA5

## ITGA5-ITGB1-FN-1-NOV complex (human)
Genes: ITGB1, ITGA5, CCN3, FN1

## ITGA5-ITGB1-FN1-TGM2 complex (human)
Genes: TGM2, ITGB1, ITGA5, FN1

## ITGA5-ITGB1-SPP1 complex (human)
Genes: ITGB1, ITGA5, SPP1

## ITGA5-ITGB3-COL6A3 complex (human)
Genes: ITGA5, COL6A3, ITGB3

## ITGA5-ITGB4 complex (human)
Genes: ITGB1, ITGA5

## ITGA6-ITGB1 complex (human)
Genes: ITGB1, ITGA6

## ITGA6-ITGB1-CD151 complex (human)
Genes: ITGB1, CD151, ITGA6

## ITGA6-ITGB1-CYR61 complex (human)
Genes: ITGB1, ITGA6, CCN1

## ITGA6-ITGB4 complex (human)
Genes: ITGB4, ITGA6

## ITGA6-ITGB4-CD151 complex (human)
Genes: CD151, ITGB4, ITGA6

## ITGA6-ITGB4-CD9 complex (human)
Genes: CD9, ITGB4, ITGA6

## ITGA6-ITGB4-FYN complex (human)
Genes: ITGB4, FYN, ITGA6

## ITGA6-ITGB4-LAMA5 complex (human)
Genes: ITGB4, LAMA5, ITGA6

## ITGA6-ITGB4-Laminin10/12 complex (human)
Genes: ITGB4, LAMA5, LAMC1, LAMB2, LAMB1, ITGA6

## ITGA6-ITGB4-SHC1-GRB2 complex (human)
Genes: SHC1, ITGB4, GRB2, ITGA6

## ITGA7-ITGB1-CD151 complex (human)
Genes: ITGB1, CD151, ITGA7

## ITGA9-ITGB1-ADAM12 complex (human)
Genes: ITGB1, ITGA9, ADAM12

## ITGA9-ITGB1-ADAM15 complex (human)
Genes: ITGB1, ADAM15, ITGA9

## ITGA9-ITGB1-ADAM8 complex (human)
Genes: ITGB1, ITGA9, ADAM8

## ITGA9-ITGB1-ADAM9 complex (human)
Genes: ITGB1, ITGA9, ADAM9

## ITGA9-ITGB1-FIGF complex (human)
Genes: VEGFD, ITGB1, ITGA9

## ITGA9-ITGB1-SPP1 complex (human)
Genes: ITGB1, ITGA9, SPP1

## ITGA9-ITGB1-TNC complex (human)
Genes: ITGB1, ITGA9, TNC

## ITGA9-ITGB1-VCAM1 complex (human)
Genes: ITGB1, ITGA9, VCAM1

## ITGA9-ITGB1-VEGFA complex (human)
Genes: ITGB1, ITGA9, VEGFA

## ITGA9-ITGB1-VEGFC complex (human)
Genes: ITGB1, ITGA9, VEGFC

## ITGAM-ITGB2-CD11 complex (human)
Genes: ITGB2, CD63, ITGAM

## ITGAV-ITGB1 complex (human)
Genes: ITGB1, ITGAV

## ITGAV-ITGB1-SPP1 complex (human)
Genes: ITGB1, SPP1, ITGAV

## ITGAV-ITGB3 complex (human)
Genes: ITGB3, ITGAV

## ITGAV-ITGB3-ADAM15 complex (human)
Genes: ADAM15, ITGB3, ITGAV

## ITGAV-ITGB3-ADAM23 complex (human)
Genes: ITGB3, ADAM23, ITGAV

## ITGAV-ITGB3-CD47-FCER2 complex (human)
Genes: ITGB3, ITGAV, CD47, FCER2

## ITGAV-ITGB3-COL4A3 complex (human)
Genes: COL4A3, ITGB3, ITGAV

## ITGAV-ITGB3-EGFR complex (human)
Genes: ITGB3, ITGAV, EGFR

